Organism: Homo sapiens
Source: ChEA3 tissue library, colon
Content: genes co-expressed with the factor in samples of this tissue

Co-expressed genes (300):
ZNF680, CTD-2561J22.2, PCNX4, ZNF594, ICE2, ATM, MIS18BP1, CCDC66, SCLT1, CENPC, ZNF121, TUT4, AFG2A, ZNF708, ATR, CEP97, ZGRF1, BRIP1, THAP5, RIF1, MCM9, ZNF714, KRABD5, FBXO22, BRCA2,
MPHOSPH9, RAPGEF6, CEP135, MTBP, THADA, COA1, ZNF207, RBL1, TAS2R4, PIAS2, BRWD1, HELLS, ZNG1A, TYW5, DDHD1, SHPRH, RUFY2, PCNX2, CEP295, CEP78, RP11-176H8.1, ALG10B, TRIM59, MMS22L, RPGRIP1L,
ZNF780B, SP4, DLEU1, ARID2, TRPM7, ZNF100, CCDC171, BDP1, GAPVD1, MCPH1, CNOT7, MCM8, CFAP418, DIS3L, CLASP2, NAA25, ATRX, CEP128, CEP152, CEP192, PAXIP1, AQR, TBC1D32, ANGEL2, RICTOR,
DLEU7, ZNF519, NEU3, MGA, USP37, GTPBP10, MYCBP2, ATAD5, LCORL, E2F5, KIF20B, RO60, EMSY, PPIP5K2, BCAS3, ZNF451, CPSF2, MTPAP, ZNF678, ZNF117, CPSF6, CRLF3, ZBTB37, ZNF776, PTCD3,
PTCD2, ZBTB35, LRRC37A4P, ALMS1, N4BP2L2, EDRF1, ORC2, TUBGCP4, ZNF644, PCM1, RBM26, UBA6, FZD3, ASB14, MATR3, ICA1L, DZIP3, ACTR3B, METTL8, GPR22, FANCM, RP11-124L9.2, UBN2, TTF2, ZZZ3,
ODCP, TRIM33, THUMPD1, AC007040.11, KRIT1, CTD-2026D20.3, KNL1, ARIH1, PIK3C3, GEN1, KIAA1958, ZNF621, TMEM161B, PUS7L, TMED8, ZNF695, ARSG, RBBP4, USP34, STK3, RBM28, ARAP2, G2E3, FNTA, SLC9A7,
ESCO2, TEX9, XRCC2, ZNF431, TEX10, KRR1, STXBP4, ZC3H8, QTRT2, ZNF587B, PTPN2, SPAST, POFUT3, PAN3, PPHLN1, ZNF616, FBXL4, KIF15, DCP2, CPLANE1, ZNG1E, PFN1P2, DCAF16, ZRANB3, CCDC150,
ZNF639, ZFYVE16, RANBP17, CNOT2, FER, EXOSC6, RP11-526D8.11, ZC3H14, DDX18, MDN1, SMARCAD1, GVQW1, RXYLT1, SCAF11, SPP2, SLF2, DIS3, ZCCHC4, SMCHD1, ZNF136, SCAI, USP49, ZNF286A, COL10A1, UBE2W,
RP11-33B1.1, MTAP, SMAD2, EEF1A1P32, FANCD2, COL6A6, GDAP2, KNTC1, BTAF1, PTPN4, SNX27, BRAF, ANAPC1, PHIP, CCDC148, CCDC15, SLX4IP, C6orf163, GARNL3, RP4-814D15.1, FSD1L, AL023806.1, SREK1, CDIN1, MKLN1,
S100PBP, ZNF548, ZNF253, UGGT2, UQCRHL, PCNX1, CYP20A1, SENP6, SMG1, USP15, NRDE2, GNPDA2, MED28, AGO3, CCT6A2P, ZNF430, BCO2, MBTD1, ASPM, GDAP1, ANKRD36B, RSRC1, RP11-648O15.1, STYX, ZNF37A,
CTC-281F24.3, SLC25A30, ZNF280D, MTF2, CAPS2, ARHGAP11B, YAF2, PRR4, AC159540.14, CPAP, CWF19L2, CCP110, RTKN2, NKTR, MED12L, DHX57, ATF7IP2, ADAM22, LRP2BP, AC000367.1, TRAPPC2, DPY19L1P1, CHML, VPS13A, TAS2R30,
KICS2, BLM, TTL, ZBTB20, CSPP1, ADGRV1, EYS, CDK5RAP2, ANKRD36, ZNF738, KIAA0825, SEH1L, RP4-673D20.3, RAD54L2, ZNF280C, CENPL, TSEN2, GPALPP1, PHF20L1, RABGAP1L, RP11-161H23.10, ZNF37BP, POLA1, GSTO2, INTS6

Transcription factor: ZNF107 (zinc finger protein 107)
